Organism: Mus musculus
Source: ChIP-Atlas target genes
Method: ChIP-seq peaks within 1 kb of the transcription start site, averaged over public experiments; at most 1,000 genes are listed

Genes ranked by mean peak score (1000):
Npas4, Vstm2l, Scrt1, Sspn, Cacng2, Snap25, Glra1, Iqsec3, Celsr3, Golga7b, Xkr7, Usp12, Asmt, Pknox1, Heatr1, Cfap298, B3galnt2, Tpst2, Tpmt, Kdm1b, AW549877, Eps15, Cenpu, Pdlim1, Dcp1a,
Napepld, Appl1, Pcca, Gpatch8, Nr4a2, Rhpn2, Dsel, Akain1, Smg1, Pkm, Sde2, Adss, Mboat2, Sez6, Cstf3, Cops4, Exoc2, Dnajb1, Lgals3, Golim4, Gigyf2, Vezt, Fgd6, Btg2, Zdhhc20,
Scaf11, Zfp41, Echs1, Tgfbr1, Setd3, Raph1, Plekhf2, Mob4, Ccnk, Wwp1, Ccdc74a, Wdr20, Rbfox2, Ddit3, Hpf1, Gne, Setd5, Pkd1, Ninj1, Lrp12, Bach1, Rbm6, Rab22a, Med23, Fem1c,
Ddx41, Mpp7, Anp32b, Cdkn2aip, Dcaf10, Mob3a, Izumo4, Itm2b, Inpp5k, Snx11, Ric8a, Bet1l, Ndrg1, Vamp4, Secisbp2l, Chgb, Rev1, Slc66a3, Vcl, Kbtbd2, Herc2, Vmn2r4, Rab5c, Nbeal1, Ppp1r2,
Slc60a2b, Hspe1, Hspd1, Cyp4f13, Txnrd3, Mims2, Exosc8, Alg5, Hnrnpa3, Ptpn14, Carm1, Ube2d2a, Atp2b1, Tuba4a, Papss1, Tox4, Rab2b, Pon2, Pja2, Cbl, Zfand5, Tcf4, Tut7, Rrm2b, Rab3d,
Prdm15, Pkn2, Pcif1, Mrnip, Kctd6, Tbl2, Pip4k2a, Wiz, Vamp3, Cdk5, Proser1, Plag1, Nhlrc3, Lnpep, Id4, Gxylt1, Cdc42bpb, Usp43, Rnf170, Pmm1, Hook3, Ube3c, Slc4a7, Iqch, Aagab,
Ubxn6, Spata1, Sap130, Hjurp, Hdgfl2, Gng5, A730008H23Rik, Zbtb2, Sptan1, Kdm3b, Wdr91, Ggct, Ext1, Ercc4, Dlgap3, Tbc1d23, Pxdc1, Jak2, Fgf18, Agpat2, Rnf38, Mpc2, H3c15, H3c14, H2ac19,
H2ac18, Dcaf6, Zfp213, Sec16a, Rbbp6, 2410002F23Rik, Tmem201, Scrt2, Notch2, Ndel1, Herpud2, Chmp4b, Stxbp1, LOC114841036, Fkbp2, Ube3a, Tspan14, Tmem126b, Ssbp2, Sod2, Snx21, Slk, Pus7, Ndufv2, Lims1,
Limk1, Leprot, Fasn, Cyp51, Arhgap29, Ankrd28, Picalm, Fech, Dync1h1, Brpf1, Bmp2k, Adh5, Otud6b, Mettl8, Lrrc20, Dcaf17, Hipk3, Ddost, Cep83, Tle4, Rell1, Fam20c, Txn1, Rap2a, Clic4,
Celf6, Capza2, Zdhhc18, Yif1a, Sppl2a, Rc3h1, Faap100, Celf1, Angel1, Znrf3, Osgin2, Mknk2, Micu1, Eea1, Akirin1, Klf3, Idh1, Csgalnact2, Creb1, Zfand6, Zcwpw2, Sema6a, Polr2a, Pcgf5, Gpr155,
Ccdc171, Azi2, Srgap2, Rab3ip, Phf21a, Mtmr12, Lyrm4, Kmt2a, Fars2, Fam72a, Fam219a, Dnmt3a, Dnai1, Ankrd50, Uap1, Nup54, Homer1, Gsn, Fancc, Coro1c, Ccdc88a, Tmem205, Sp4, Sertad2, Itprid2,
Ccdc159, C2cd2l, Afdn, Ubtd1, Nfil3, Mms19, Grhl1, Chst12, Tdrd7, Specc1, Sdc4, Prelid3b, Eeig1, Pdia4, Pcbp3, Cblb, Tlnrd1, Psmc2, Mesd, Dot1l, Dnajc2, Sdccag8, Rusc2, Rfc4, Rab27b,
Mmd, Mief1, Mettl4, Med26, Gm13290, Gm13289, Gm13285, Fbxl3, Extl3, Cep170, Sco2, Poln, Haus3, Usp28, Sh2b3, Rpl15, Prickle1, Pcolce2, Nkiras1, Inpp5a, Hibch, Gadd45g, Ebag9, Vangl1, Usp22,
Tab1, Seh1l, Plekhm1, Ank, Tuba1b, Tnfaip8, Them4, Ssr1, Sfi1, Rbm48, Pex1, Myorg, Map2k4, Cxxc4, Bsg, B4galnt1, Arrb2, Znfx1, Vps37d, Ube2r2, Tmem19, Tet3, Rpl27a, Rasa1, Ralgapa2,
Prdm4, Mtmr10, Gdpgp1, Fam193a, Eeig2, Edrf1, Dck, Cib1, Adipor1, Slc25a33, Rbm42, Ctnnb1, Snn, Slc52a2, Pom121, Mcur1, Mat2a, Mapkbp1, Lbr, Gatad2a, Fbxl6, Dnajc21, Slit2, Setd2, Sec31a,
Rad23b, Pmpca, Ntmt1, Nfkbiz, Lrp11, Entr1, Elob, Arl2bp, Ano10, Als2, Xpr1, Tmtc4, Shld2, Rps6ka5, Pgk1, Nudc, Glud1, Ccdc9, Cacng3, Ankrd10, Usp32, Tpp2, Snrpd3, Slc20a1, Ripk2,
Prkra, Pold2, Peak1, Msh6, Mrps28, Hmg20a, Gucd1, Fam13b, Dynll1, Cited2, Aspscr1, Asf1a, Tbc1d1, Slc18a1, Kif2a, Kansl3, Hddc2, Eml4, Dpy19l4, Bambi, Atp6v1b2, Anks3, Dnaaf8, Zfp341, Spire2,
Rab8b, Ppm1g, Jak1, Habp4, Eif4b, Ap2a2, Srd5a1, Rfx2, Prex1, Nsun2, Glt28d2, Crem, Unc5b, Trmt2a, Supt4a, Rgcc, Ranbp1, Pard3, Nus1, Nudt9, Mxd1, Lsm6, Klhl26, Get4, Ddhd1,
Dact3, Rtbdn, Psma1, Pofut1, Plagl2, Nxf1, Ndufab1, Mtmr6, Lactb2, Siral2, Cpd, Cep128, Xtbd1, Zdhhc14, Ubxn2a, Sypl1, Snai1, Rpl37, Ppp1r12a, Pigm, Mast2, Qtman, Fkbp4, Carnmt1, Zfp398,
Ythdf2, Wwc2, Upf3a, Slc25a25, Naif1, Dlc1, Barhl1, Anxa5, 1810062G17Rik, Sec22a, Rnls, Lmbr1l, Dda1, Cmtr1, B4galt1, Acer3, Zfand3, Tbx3, Slc22a5, Rps20, Rev3l, Ppp3cb, Phf7, Mfsd8, Mapk6,
Desi2, Birc5, Bap1, Zfp609, St3gal1, Slc25a40, Primpol, Oasl1, Mrps15, Lap3, Dbf4, Casp3, Arhgap42, Zzz3, Zscan20, Zfp511, Tubgcp2, Tmem134, Tbc1d10a, Taf10, Sqle, Snx3, Slain2, Skil, Rnf139,
Rnf138, Klf2, Ints7, Epc1, Dtl, Aip, Tspan17, Stag1, Pcna, Mbtps1, Ints6, Eml6, Ddb2, Birc2, Alcam, Wdr53, U2surp, Timp2, Por, Mfap3l, Heca, Gorasp2, Golga5, Fbxo45, Tm2d2,
Rxylt1, Ptpdc1, Hdgf, Eif4a1, Dusp22, Dnajc6, Clvs1, Adam9, Aco1, Skic8, Syndig1l, Srebf1, Rwdd1, Rnft1, Rassf8, Mon2, Mavs, Glce, Endod1, Borcs6, Zbed4, Siah1a, Rab1a, Pim1, Pcnx4,
Dlgap1, Dazap2, Abcb9, Rsf1, Ran, Psmd8, Ppme1, Parp16, Oxct1, Myo9b, Mtrf1l, Mia3, Mex3c, Haus8, Ets1, C2cd3, Atxn7l1, Aamdc, P4hb, Osbpl2, Mettl23, Hnrnpa2b1, Disp2, Cbx3, Zfp277,
Tpk1, Tmem131l, Slc44a1, Slc38a10, Prep, Ostf1, Nmrk1, Myo10, Man2a1, Gbe1, Dvl3, Dock4, Dip2c, Cfap299, Cdc34, Cbfa2t2, Ass1, Ubr5, Ubac2, Tatdn2, Rnf14, Rfc1, Ptbp3, P4ha1, Ipo5,
Dnajc3, Arf4, Zfp706, Zfp446, Tpt1, Sav1, Ptprn2, Ptar1, Npc2, Kctd12, Isca2, Cuta, Blm, Arap2, Vps28, Tmed5, Tfeb, Rab11fip3, Pex3, Ints14, Heatr5a, H3f3a, Gclm, Fbxo22, Ccdc18,
Adat2, Zfp771, Xpo1, Vps26c, Slc35e1, Ptprg, Otud1, Osbpl5, Kras, Gins2, Ddi2, Atxn7l2, Atox1, Ugdh, Tcea1, Suco, Rrp8, Rel, Rassf3, Ptp4a2, Ogfod3, Ilk, Hexd, Esco1, Baiap2l1,
Atg2a, Smpd3, Rab10, Qser1, Pwwp3a, Perp, Nutf2, Myh9, Kdm4c, Ip6k2, Atp7b, Alg11, Add3, Sipa1l2, Serbp1, Hsp90aa1, Hibadh, Fam162a, Esyt2, Cyb5r3, Cnnm2, Mix23, Calm3, Btg3, Zfp846,
Zfand2a, Ptgr3, Tshz1, Tmem41a, Smurf2, Pard6b, Otud7b, Nabp1, Insig1, Hmgcr, Fam135a, Dimt1, Rbm11, Nmt2, Kpna3, Ints3, Cox6b2, Cemip2, Cdk20, Usp3, Tmem60, Taok3, Snx7, Riox2, Ppm1a,
Phtf2, Pgap2, Pabpc1, Nup98, Msmo1, Lonrf1, Fam107b, Ahi1, Srp9, Nfat5, Fhip1b, Zyg11b, Zfyve9, Stom, Smad2, Polr3k, Hdac4, Gpcpd1, Glb1l2, Ep400, Atp5mc2, Ahsa2, Agap1, Tsn, Vma12,
Tlcd3a, Poldip2, Nrarp, Hnrnpdl, Frs2, Flvcr1, Enoph1, Edem2, Cul1, Zdhhc12, Stt3b, Plec, Nup58, Nrbp1, Mtmr4, Mad2l1, Litaf, Garnl3, Eif1, Dut, Cdc42bpa, C1galt1, Api5, Abhd11, Tmem267,
Tigd2, Tbc1d10c, Ppp1ca, Pcid2, Ndufa6, Irf2bp2, Ifrd1, Dhcr24, Cul4a, Auh, Asxl2, Agpat5, Adrm1, 2310009B15Rik, Tmem50b, Peds1, Skic2, Rhoq, Raver1, Prkab2, Pdia3, Pcbd2, Pak2, Nelfe, Nucleolin,
Hmgn2, Cep55, Catsper2, Wipi1, Unc13a, Tsga10, Tmem171, Strbp, Smad6, Pten, Pdcd6, Lman1, Exoc5, Dnpep, Cyb5r4, Ccdc91, Ap5m1, Aak1, Zbtb37, Vkorc1l1, Tnip2, Stx16, Sgsm1, Raly, Prmt7,
Ppp3r1, Pik3cb, Phlda1, Pcmtd1, Otud4, Mcub, Kdm4b, Srebf2, Rpusd1, Rgs2, Nek7, Chtf18, Azin1, Usp15, Tmem222, Tmem135, Tmcc3, Tesk1, Rtn4r, Rgl1, Phldb1, Nktr, Mtfr1, Mlxip, Fzd4,
Fam90a1b, Ehd4, Dgkz, Cux1, Cdkn1a, Cdk11b, Avl9, Arpc5, Apoo, Aig1, Ypel5, Tcta, Snrk, Sema3c, Rps29, Rhoa, Pdk1, Nvl, Lrp1, Fam161a, Dusp8, Atg14, Abhd17a, Zfyve19, Sumo2,
Slc31a1, Pacsin2, Numbl, Nphp3, Nipsnap2, Ncdn, Marchf6, Lyrm1, Kctd5, Gna11, Fkbp15, Elovl7, Dnajc17, Dcun1d3, Cenpb, Avpi1, AU040320, Ift54, Sh3bp4, Scaf4, Rasl11a, Rab11fip5, Odc1, Dpy19l1, Dop1b,
Cpeb4, Clybl, Ap2a1, Ago1, Aatf, Ybx3, Vps4a, Txnl1, Trib1, Tmem192, Srsf6, Relb, Mlec, Man1c1, Larp1b, Xxylt1, Trip12, Syn3, Rab23, Pms1, Ormdl1, Nop14, Me2, Marchf2, Mapk8,
Grk4, Gprin3, Gna12, Garem1, Fbxo36, Fam168a, Coq10b, Akap1, Actr2, Zbtb25, Zbtb1, Trpm7, Tdg, Sgms2, Itpr1, Hivep1, Ctbp1, Comtd1, Camkk1, Anxa2, Ubfd1, Tesmin, Slc9a1, Ears2, Cox19,
Agrn, Usp46, Tmem170, Sri, Sgk1, Rabgap1, Pcnt, Pals1, Morc3, Map3k14, Lrrc8c, Kctd20, Dsp, Ddit4, Arid1a, Tmem198, Tex2, Gm2a, Glrx2, Dgcr8, Chpf, Chd1, Arf1, Tmem65, Tial1,
Sirt1, Iffo2, Galnt1, Dmxl1, Dgke, Wdr82, Srp54c, Srp54b, Sec61a1, Ppp2r3a, Pabpn1, Msh3, Mark2, Leng1, Dhfr, Dazl, Cnot8, Ccnyl1, Axin2, Arc, Adam10, Acvr1b, Tollip, Smarcd2, Slc16a10

Factor: Obox1 (oocyte specific homeobox 1)
